Organism: Xenopus laevis
Source: Alliance of Genome Resources disease annotations
Evidence codes: IEA electronic annotation

Associated genes (2):
- cacnb2.L (calcium channel, voltage-dependent, beta 2 subunit L homeolog): implicated via orthology, IEA based on CACNB2 (Hsa)
- cacnb2.S (calcium channel, voltage-dependent, beta 2 subunit S homeolog): implicated via orthology, IEA based on CACNB2 (Hsa)

Disease: Brugada syndrome 4
A Brugada syndrome that has material basis in heterozygous mutation in the gene encoding the beta-2 subunit of the voltage-dependent L-type calcium channel (CACNB2) on chromosome 10p12.
Identifier: DOID:0110221
Synonyms: BRGDA4; CACNB2-RELATED CONDITION
Parent terms: is a Brugada syndrome
